Organism: Homo sapiens
Source: Probes & Drugs

Targets (62):
- ABCB1 (ATP binding cassette subfamily B member 1): cellular pActivity 4.92
- ABCB11 (ATP binding cassette subfamily B member 11): biochemical pActivity 4.82; cellular pActivity 4.57
- AMPC: biochemical pActivity 4.9
- BCL2 (BCL2 apoptosis regulator): inhibitor
- BLM (BLM RecQ like helicase): biochemical pActivity 4.75
- BOTA: biochemical pActivity 5.28
- CCKAR (cholecystokinin A receptor): biochemical pActivity 5.29
- CYP1A2 (cytochrome P450 family 1 subfamily A member 2): biochemical pActivity 4.5
- CYP2C9 (cytochrome P450 family 2 subfamily C member 9): biochemical pActivity 4.6
- CYP3A4 (cytochrome P450 family 3 subfamily A member 4): biochemical pActivity 5.9
- DRD1 (dopamine receptor D1): biochemical pActivity 5.67
- ERBB2 (erb-b2 receptor tyrosine kinase 2): cellular pActivity 4.95
- FFP: biochemical pActivity 4.54
- FYN (FYN proto-oncogene, Src family tyrosine kinase): cellular pActivity 4.62
- GMNN (geminin DNA replication inhibitor): biochemical pActivity 7.65
- GROL: biochemical pActivity 4.25
- GROS: biochemical pActivity 4.25
- HIF1A (hypoxia inducible factor 1 subunit alpha): biochemical pActivity 4.8
- HTR2B (5-hydroxytryptamine receptor 2B): cellular pActivity 5.06
- ITGAV (integrin subunit alpha V): biochemical pActivity 7.47
- ITGB3 (integrin subunit beta 3): biochemical pActivity 7.47
- KDM1A (lysine demethylase 1A): cellular pActivity 7.53
- KMT2A (lysine methyltransferase 2A): biochemical pActivity 4.88
- LEF: biochemical pActivity 4.9
- LMNA (lamin A/C): biochemical pActivity 7.32
- MAPT (microtubule associated protein tau): biochemical pActivity 4.5
- MC5R (melanocortin 5 receptor): cellular pActivity 4.78
- MEN1 (menin 1): biochemical pActivity 4.88
- MERTK (MER proto-oncogene, tyrosine kinase): biochemical pActivity 5.31
- MTOR (mechanistic target of rapamycin kinase): cellular pActivity 6.65
- NOD2 (nucleotide binding oligomerization domain containing 2): cellular pActivity 5.1
- NPSR1 (neuropeptide S receptor 1): biochemical pActivity 4.9
- NR1I2 (nuclear receptor subfamily 1 group I member 2): inducer, agonist; biochemical pActivity 5.3
- OPRD1 (opioid receptor delta 1): cellular pActivity 5.6
- OPRM1 (opioid receptor mu 1): biochemical pActivity 4.61
- PMP22 (peripheral myelin protein 22): biochemical pActivity 7.32
- RECQL (RecQ like helicase): biochemical pActivity 4.8
- RORC (RAR related orphan receptor C): biochemical pActivity 5.3
- SLCO1B1 (solute carrier organic anion transporter family member 1B1): biochemical pActivity 6.32
- SLCO1B3 (solute carrier organic anion transporter family member 1B3): biochemical pActivity 6.16
- TACR2 (tachykinin receptor 2): cellular pActivity 5.45
- THPO (thrombopoietin): biochemical pActivity 4.9
- THRB (thyroid hormone receptor beta): biochemical pActivity 6.15
- TLR4 (toll like receptor 4): agonist
- TUBA1A (tubulin alpha 1a): biochemical pActivity 6.28
- TUBA1B (tubulin alpha 1b): inhibitor; biochemical pActivity 6.71; cellular pActivity 8.28; drug target
- TUBA1C (tubulin alpha 1c): inhibitor; biochemical pActivity 6.71; cellular pActivity 8.28; drug target
- TUBA3C (tubulin alpha 3c): inhibitor; biochemical pActivity 6.71; cellular pActivity 8.28; drug target
- TUBA3E (tubulin alpha 3e): inhibitor; biochemical pActivity 6.71; cellular pActivity 8.28; drug target
- TUBA4A (tubulin alpha 4a): inhibitor; biochemical pActivity 6.71; cellular pActivity 8.28; drug target
- TUBB (tubulin beta class I): inhibitor; biochemical pActivity 6.71; cellular pActivity 8.28; drug target
- TUBB1 (tubulin beta 1 class VI): inhibitor; biochemical pActivity 6.71; cellular pActivity 8.28; drug target
- TUBB2A (tubulin beta 2A class IIa): inhibitor; biochemical pActivity 6.71; cellular pActivity 8.28; drug target
- TUBB2B (tubulin beta 2B class IIb): inhibitor; biochemical pActivity 6.71; cellular pActivity 8.28; drug target
- TUBB3 (tubulin beta 3 class III): inhibitor; biochemical pActivity 6.71; cellular pActivity 8.28; drug target
- TUBB4A (tubulin beta 4A class IVa): inhibitor; biochemical pActivity 6.71; cellular pActivity 8.28; drug target
- TUBB4B (tubulin beta 4B class IVb): inhibitor; biochemical pActivity 6.71; cellular pActivity 8.28; drug target
- TUBB6 (tubulin beta 6 class V): inhibitor; biochemical pActivity 6.71; cellular pActivity 8.28; drug target
- TUBB8 (tubulin beta 8 class VIII): inhibitor; biochemical pActivity 6.71; cellular pActivity 8.28; drug target
- UGT1A1 (UDP glucuronosyltransferase family 1 member A1): biochemical pActivity 4.7
- UGT1A4 (UDP glucuronosyltransferase family 1 member A4): biochemical pActivity 5.31
- UGT1A6 (UDP glucuronosyltransferase family 1 member A6): biochemical pActivity 4.13

Compound: PACLITAXEL
